NRBP2 (nuclear receptor binding protein 2)
Homo sapiens, KEA3, ARCHS4.coexp library

Content: genes co-expressed with the kinase across public RNA-seq samples

Co-expressed genes (300):
ABAT, ABCA2, ABR, ACADVL, ACAP3, ADAM11, ADCY6, ADD1, ADGRB1, ADGRB2, ADGRL1, AGAP1, AGAP3, APBB1, APC2, APLP1, APP, ARFGAP1, ARHGAP21, ARHGAP33, ARHGEF17, ARHGEF25, ARHGEF4, ARNT2, ASPNAT,
ATN1, ATP13A2, ATP1A2, ATP1A3, ATP1B2, ATP2B2, ATP2B3, ATP9A, B3GAT1, B4GALNT4, BCL2L2, BOK, BRSK1, BRSK2, BSN, BTBD2, CA11, CACNG7, CADM3, CADM4, CALM3, CAMK2A, CAMK2N1, CARNS1, CASKIN2,
CCNL2, CD81, CDC42BPB, CDK18, CEND1, CEP170B, CERCAM, CERS1, CHRD, CHST1, CLIP3, CLSTN1, CLSTN3, CNOT12, CNTNAP1, CORO2B, CPLX1, CPLX2, CRTC1, CTIF, CTNND2, CTXN1, DAAM2, DAB2IP, DCLK2,
DDR1, DIRAS1, DKK3, DLG4, DNAJB2, DNM1, DTX3, DUSP8, DVL1, DYNC1LI2, DYNLL2, EPB41L1, EPHX1, EVI5L, FAIM2, FAM131B, FAM168A, FAM171A1, FAM219A, FBXL16, FGF1, FMNL2, GABBR1, GAS7, GDF1,
GDI1, GNAO1, GNB1, GPC1, GPR162, GPRC5B, GPSM1, GRIN1, GRINA, HAPLN2, HCN2, HIP1R, HIPK2, HSF4, HSPA12A, IDUA, IGSF8, INF2, IQSEC2, IQSEC3, ITPK1, JPH4, KAT2A, KCNA2, KCNJ4,
KCNJ9, KCNQ2, KCNT1, KIF1A, KIF1B, KIF3C, KIF5A, KIFC2, KLC2, KNDC1, LAMB2, LENG8, LGI3, LGI4, LMTK1, LMTK3, LRP1, LRP3, LRRC4B, LTBP3, LYNX1, LZTS2, MAN2C1, MAP1A, MAP3K10,
MAP4, MAP7D1, MAPK11, MAPK8IP1, MAPK8IP2, MAPK8IP3, MAPRE3, MAPT, MAST2, MBP, MCF2L, MEGF8, MGAT5B, MICAL3, MICALL2, MINK1, MLLT1, MOBP, MPRIP, MRAS, MTSS2, MTURN, MYRF, NACC2, NCDN,
NCS1, NDRG2, NDRG4, NEURL4, NFASC, NFE2L1, NFIX, NGEF, NISCH, NLGN2, NOXA1, NPDC1, NPIPA1, NRXN2, NSMF, NYAP1, OBSL1, OLFM1, OLFM2, OPLAH, PACS2, PACSIN1, PALM, PAQR6, PDZD4,
PHLDB1, PHYHIP, PI4KA, PIANP, PIP4K2B, PIP5K1C, PKD1, PKD1P1, PLEKHB1, PLEKHH1, PLXNB1, PLXNB3, PNMA8B, PPFIA3, PPFIA4, PPP1R12C, PPP2R2C, PPP2R5B, PRKAR1B, PRRT1, PRRT2, PRUNE2, PSD, RAB11FIP3, RAB3A,
RAB6B, RAPGEF3, RASAL2, RBFOX1, RGS11, RHOB, RIMS3, RNF112, RTN4, RUNDC3A, RUSC2, SBF1, SCAMP5, SCRIB, SEPTIN3, SEPTIN4, SEPTIN5, SEPTIN8, SEZ6L2, SGSM2, SH3GLB2, SHANK3, SHC2, SKI, SLC12A4,
SLC17A7, SLC25A23, SLC6A17, SLC8A2, SNCB, SNPH, SNRNP70, SORT1, SPTAN1, SPTBN2, SRCIN1, STMN3, STX1B, STXBP1, SV2A, SYN1, SYN2, SYNGAP1, SYNGR1, TAF1C, TAFA5, TAOK2, TBC1D9B, TEF, THBS3,
THRA, TMEM132A, TMEM151B, TMEM259, TMEM59L, TNK2, TNPO2, TNS2, TOM1L2, TP53INP2, TPPP, TSC2, TTBK1, TUBB4A, ULK1, UNC5A, VSTM2B, ZBTB4, ZBTB47, ZC3H7B, ZCCHC24, ZDHHC8, ZMIZ2, ZNF358, ZSWIM8
